iModulon: SSW_cspC iModulon
Species: Escherichia coli K-12 MG1655
Database: iModulonDB, dataset precise815
Category: Unknown
Method: independent component analysis of an RNA expression compendium
Expression variance explained: 0.19%

Member genes:
- cspC (b1823): stress protein, member of the CspA family [Transcription]
- yobF (b1824): DUF2527 domain-containing protein YobF [Function unknown]
